Odorrana hainanensis: curated Gene Ontology annotations
Source: UniProt-GOA
Evidence codes: EXP inferred from experiment; ISS sequence or structural similarity

extracellular region (cellular component, GO:0005576)
- E7EKE1 (Brevinin-2HS2B): located in, ISS
- E7EKD0 (Temporin-HN1): located in, EXP PMID:22450466
- E7EKD9 (Odorranain-B1): located in, ISS
- E7EKE0 (Brevinin-2HS2A): located in, ISS
- E7EKD4 (Temporin-HN2): located in, EXP PMID:22450466
- E7EKC4 (Brevinin-1HN1): located in, EXP PMID:22450466
- E7EKC5 (Brevinin-1V): located in, ISS
- E7EKD6 (Odorranain-A6): located in, ISS
